Organism: Homo sapiens
Source: ChEA3, Enrichr query co-occurrence library
Content: the 300 genes that most often appear with the factor in gene lists submitted for enrichment analysis

Co-occurring genes (299):
EGR1, ZNF528, ZNF415, ZNF43, ZNF880, SMIM29, ZNF439, CREBRF, ZNF404, ARHGAP42, ZNF606, ZNF253, LRIG1, FOS, ZNF667, ZNF493, ZNF844, NCOA3, HHAT, SOX4, TXNIP, PCDHB16, TP53INP1, SESN3, KLHL24,
FGFR1, PTP4A3, PXDN, DLEC1, ZSCAN18, CXCL10, CADPS2, MLF2, ZNF737, SLC40A1, PLAG1, HOOK2, ZNF471, BHLHE40, ZNF91, ZNF793, COLEC11, AURKB, ZNF93, H2BC21, LRCH4, ATF3, CPA4, RORA, IFIT1,
ZNF577, VSIG2, ZNF347, SERPINI1, KIT, ZNF608, PIGU, ZNF83, ARRDC4, SATB1, ZNF117, ZBTB20, ZNF135, SERPINB8, JUN, SYTL2, ABCA1, ZNF300, PCDHGA5, SLC16A14, ZFP14, SOCS2, ZNF626, GDF15, CHEK2,
CLGN, TSC22D3, IFIT3, ZNF701, BTG2, ZIK1, ARRDC3, ZNF682, JAG1, DUSP6, SLFN5, SEMA6A, LGALS12, ID2, IFI44, DUSP4, CYP1B1, ID3, PRUNE2, ZNF382, CXCL8, ZNF571, ZNF256, DDX60, VCAN,
TCF7L2, ZNF345, SGK3, DUSP10, ZC3H6, NBEA, ZNF681, RGS2, SLC7A11, DDIT4, ENPP5, BACH2, ZNF568, CXCR4, MEST, ITGB8, ZNF506, CREB5, ZNF711, POPDC1, BAMBI, ZNF607, ZNF285, PIK3R3, INSIG1,
BCL11A, NRCAM, NEDD9, ZNF350, ZNF429, FMO4, NEGR1, FNBP1L, PKIB, NELL2, ENPP2, H2BC5, LIFR, PRKCSH, FZD9, SLC2A3, EPHA4, DPYSL2, H2AC6, NPRL3, HECA, GBP2, ZMAT1, ZNF665, ZNF600,
ATOSA, PDPK1, CYBRD1, CCNG2, SELENOP, METAP2, ZNF302, GBP3, PDK4, BEX1, BEX4, CITED2, PIK3IP1, CDKN1A, PBX1, CHD6, FRY, TMTC1, IRS2, ZNF585A, ZNF615, ZNF772, ZNF85, ZNF486, GPNMB,
MELTF, GEM, ZFP82, BMP4, NEURL1, PLEKHA6, PLCB4, PEG10, ASNS, SLC16A9, CCL2, FBXO32, ZNF420, MAP1B, IFI44L, RNF150, TMTC2, SHISA2, LGALSL, CEMIP2, TGFBR3, GDPD1, PRICKLE1, ALCAM, ZNF254,
FN1, IGFBP5, DCLK1, YPEL2, XAF1, DACT1, RRM2B, YPEL1, MX1, ZNF766, ZNF836, SULF2, NR4A2, TRIM2, ATP8A1, CCND2, NAV2, AKR1B1, GNPDA1, MYLK, LCOR, ZNF480, ZNF160, DDR2, AKAP12,
ATL1, PDE4D, DUSP12, ZNF470, AFF3, THBS1, SLIT2, AASS, SAMD9L, EDN1, THRB, QPCT, ZNF570, SERPINE1, KIF5C, BMF, MDK, MECOM, PTX3, AUTS2, CPE, MYO5C, PCDH9, MATN2, AMIGO2,
ABCB1, SORBS1, ZNF14, IFI6, TGFB2, PCMTD1, PLCB1, FLRT3, ID1, LIMCH1, SLC44A2, RHOB, FILIP1L, ADD3, AKR1C3, ZNF542P, PAG1, KCNMB3, MLLT11, HOOK1, CXXC1, CLSTN2, VWA5A, SLC2A12, KCNJ2,
SSBP2, LIPG, DUSP5, ZNF594, ZNF677, FAM171B, PCDH7, CPAMD8, FAR2, IGF1R, RHOU, HBP1, H2BC4, NCALD, MYC, ANGPTL4, ZNF138, SAMD9, OAS1, SPRY2, TOX, RIGI, PDGFD, SORL1

Transcription factor: ZNF610 (zinc finger protein 610)
